Disease: Microcephaly-corpus callosum and cerebellar vermis hypoplasia-facial dysmorphism-intellectual disability syndrome
Species: Homo sapiens
Database: Orphanet rare diseases and associated genes
Description: A rare genetic multiple congenital anomalies/dysmorphic syndrome characterized by global developmental delay and moderate to severe intellectual disability, as well as variable other manifestations, such as macro- or microcephaly, epilepsy, hypotonia, behavioral problems, stereotypic movements, and facial dysmorphism (including arched eyebrows, long palpebral fissures, prominent nasal bridge, upturned nose, dysplastic ears, and broad mouth), among others. Brain imaging may show cerebellar anomalies, hypoplastic corpus callosum, enlarged ventricles, polymicrogyria, or white matter abnormalities.
Identifier: ORPHA:500159
Parent terms: is a Syndrome with corpus callosum agenesis/dysgenesis as a major feature; is a Multiple congenital anomalies/dysmorphic syndrome-intellectual disability; is a Genetic multiple congenital anomalies/dysmorphic syndrome-intellectual disability

Associated genes (1):
- RAC1 (Rac family small GTPase 1): disease-causing germline mutation(s), PMID:28886345
